# familial hyperlipidemia

Organism: Homo sapiens
Source: Alliance of Genome Resources disease annotations
Evidence codes: IAGP association of genotype and phenotype; IDA direct assay; IEA electronic annotation; IEP expression pattern; IMP mutant phenotype

A lipid metabolism disease that is characterized by elevated levels of lipids in the blood.

Associated genes (120):
- IL6ST (interleukin 6 cytokine family signal transducer): implicated via orthology, IEA based on Il6st (Rno)
- APOB (apolipoprotein B): implicated, IAGP PMID:7627691 | marker via orthology, IEA based on Apob (Rno)
- CD40 (CD40 molecule): marker via orthology, IEA based on Cd40 (Rno)
- GPX3 (glutathione peroxidase 3): implicated, IAGP PMID:31396447
- VCAM1 (vascular cell adhesion molecule 1): marker via orthology, IEA based on Vcam1 (Rno)
- TRIB1 (tribbles pseudokinase 1): implicated, IAGP PMID:27599772
- MTTP (microsomal triglyceride transfer protein): marker via orthology, IEA based on Mttp (Rno)
- VEGFA (vascular endothelial growth factor A): marker, IEP PMID:15491965
- MLXIPL (MLX interacting protein like): marker via orthology, IEA based on Mlxipl (Rno) | implicated, IAGP PMID:27599772
- APOA5 (apolipoprotein A5): marker via orthology, IEA based on Apoa5 (Rno) | implicated, IAGP PMID:12818421; IAGP PMID:18468520; IAGP
- ALPL (alkaline phosphatase, biomineralization associated): marker via orthology, IEA based on Alpl (Rno)
- PPARGC1B (PPARG coactivator 1 beta): marker via orthology, IEA based on Ppargc1b (Rno)
- SDC1 (syndecan 1): implicated via orthology, IEA based on Sdc1 (Rno)
- PON1 (paraoxonase 1): implicated via orthology, IEA based on Pon1 (Rno) | implicated, IDA PMID:15324535
- CFTR (CF transmembrane conductance regulator): implicated, IAGP PMID:17981921
- LPL (lipoprotein lipase): implicated, IAGP PMID:9920508; IAGP PMID:16431216; IAGP PMID:17848837 | implicated via orthology, IEA based on Lpl (Rno)
- PDE5A (phosphodiesterase 5A): implicated via orthology, IEA based on Pde5a (Rno)
- TLR4 (toll like receptor 4): marker, IEP PMID:26497845
- ACP1 (acid phosphatase 1): implicated, IAGP PMID:12409270
- SCD (stearoyl-CoA desaturase): marker via orthology, IEA based on Scd (Rno)
- HSD11B1 (hydroxysteroid 11-beta dehydrogenase 1): marker via orthology, IEA based on Hsd11b1 (Rno)
- IRF9 (interferon regulatory factor 9): marker via orthology, IEA based on Irf9 (Rno)
- ITGAM (integrin subunit alpha M): marker, IEP PMID:18788855; IEP PMID:18676132; IEP PMID:17869258
- PPARGC1A (PPARG coactivator 1 alpha): marker via orthology, IEA based on Ppargc1a (Rno)
- APOA4 (apolipoprotein A4): marker, IEP PMID:226830 | implicated, IMP PMID:2167514
- BCHE (butyrylcholinesterase): marker, IEP PMID:15219807; IEP PMID:8149699
- LIPI (lipase I): implicated, IAGP PMID:12719377
- MIF (macrophage migration inhibitory factor): marker via orthology, IEA based on Mif (Rno)
- KL (klotho): implicated via orthology, IEA based on Kl (Rno)
- SERPINF2 (serpin family F member 2): marker, IEP PMID:1384011; IEP PMID:6121140; IEP PMID:9207984 | marker via orthology, IEA based on Serpinf2 (Rno)
- CREB3L3 (cAMP responsive element binding protein 3 like 3): implicated, IAGP
- CYP7A1 (cytochrome P450 family 7 subfamily A member 1): marker via orthology, IEA based on Cyp7a1 (Rno)
- G6PD (glucose-6-phosphate dehydrogenase): marker via orthology, IEA based on G6pd (Rno)
- SREBF1 (sterol regulatory element binding transcription factor 1): marker via orthology, IEA based on Srebf1 (Rno)
- LIPE (lipase E, hormone sensitive type): implicated via orthology, IEA based on Lipe (Rno)
- CD40LG (CD40 ligand): marker via orthology, IEA based on Cd40lg (Rno) | marker, IEP PMID:21485068 | implicated, IDA PMID:18787388
- CYP2E1 (cytochrome P450 family 2 subfamily E member 1): marker via orthology, IEA based on Cyp2e1 (Rno)
- PKLR (pyruvate kinase L/R): marker via orthology, IEA based on Pklr (Rno)
- HSPD1 (heat shock protein family D (Hsp60) member 1): implicated, IDA PMID:12921987
- GFPT1 (glutamine--fructose-6-phosphate transaminase 1): implicated, IDA PMID:11118009 | marker via orthology, IEA based on Gfpt1 (Rno)
- FGF2 (fibroblast growth factor 2): marker, IEP PMID:15491965
- ADIPOQ (adiponectin, C1Q and collagen domain containing): implicated, IAGP PMID:21595566 | marker via orthology, IEA based on Adipoq (Rno)
- CYP1A1 (cytochrome P450 family 1 subfamily A member 1): marker via orthology, IEA based on Cyp1a1 (Rno)
- LIPC (lipase C, hepatic type): implicated via orthology, IEA based on Lipc (Rno) | marker, IEP PMID:11427226; IEP PMID:187516; IEP PMID:6340423 | implicated, IAGP PMID:15941898; IAGP
- MMP9 (matrix metallopeptidase 9): marker, IEP PMID:16490430
- LEP (leptin): implicated via orthology, IEA based on Lep (Rno)
- SLC27A1 (solute carrier family 27 member 1): marker via orthology, IEA based on Slc27a1 (Rno)
- APOA2 (apolipoprotein A2): implicated, IAGP PMID:9489233
- ABCA1 (ATP binding cassette subfamily A member 1): marker via orthology, IEA based on Abca1 (Rno)
- NTM (neurotrimin): implicated, IAGP PMID:25819087
- RPS12 (ribosomal protein S12): marker via orthology, IEA based on Rps12 (Rno)
- NPY (neuropeptide Y): implicated, IAGP PMID:11689216
- SCAP (SREBF chaperone): marker via orthology, IEA based on Scap (Rno)
- TFPI (tissue factor pathway inhibitor): marker, IEP PMID:8914465
- MLYCD (malonyl-CoA decarboxylase): marker via orthology, IEA based on Mlycd (Rno)
- GCKR (glucokinase regulator): implicated, IAGP PMID:27599772
- TGFB1 (transforming growth factor beta 1): implicated via orthology, IEA based on Tgfb1 (Rno)
- PPBP (pro-platelet basic protein): marker, IEP PMID:35734636
- HP (haptoglobin): marker, IEP PMID:16944942
- VLDLR (very low density lipoprotein receptor): marker via orthology, IEA based on Vldlr (Rno)
- CASP9 (caspase 9): marker via orthology, IEA based on Casp9 (Rno)
- SREBF2 (sterol regulatory element binding transcription factor 2): marker, IEP PMID:18095312 | marker via orthology, IEA based on Srebf2 (Rno) | implicated, IAGP PMID:11950857; IAGP PMID:15547298
- ADA (adenosine deaminase): marker via orthology, IEA based on Ada (Rno)
- FASN (fatty acid synthase): marker via orthology, IEA based on Fasn (Rno)
- AHR (aryl hydrocarbon receptor): marker via orthology, IEA based on Ahr (Rno)
- PAPPA (pappalysin 1): marker, IEP PMID:14661010; IEP PMID:15531533
- APOBEC1 (apolipoprotein B mRNA editing enzyme catalytic subunit 1): implicated via orthology, IEA based on Apobec1 (Rno)
- SOD2 (superoxide dismutase 2): implicated, IAGP PMID:31396447
- TRPM1 (transient receptor potential cation channel subfamily M member 1): implicated, IAGP PMID:21439949
- IL1B (interleukin 1 beta): marker, IEP PMID:17330503
- F7 (coagulation factor VII): marker, IEP PMID:19329212 | marker via orthology, IEA based on F7 (Rno)
- CD36 (CD36 molecule (CD36 blood group)): implicated, IAGP PMID:10946357
- ALB (albumin): implicated via orthology, IEA based on Alb (Rno)
- FABP2 (fatty acid binding protein 2): implicated, IAGP PMID:10999802; IAGP PMID:16919542
- CASP3 (caspase 3): marker via orthology, IEA based on Casp3 (Rno)
- LCAT (lecithin-cholesterol acyltransferase): implicated via orthology, IEA based on Lcat (Rno)
- F3 (coagulation factor III, tissue factor): marker, IEP PMID:8914465
- NOS3 (nitric oxide synthase 3): marker via orthology, IEA based on Nos3 (Rno)
- GPAM (glycerol-3-phosphate acyltransferase, mitochondrial): marker via orthology, IEA based on Gpam (Rno)
- LAMC1 (laminin subunit gamma 1): implicated, IAGP PMID:27599772
- NR4A1 (nuclear receptor subfamily 4 group A member 1): implicated via orthology, IEA based on Nr4a1 (Rno)
- RBP4 (retinol binding protein 4): marker, IEP PMID:29747616
- TLR2 (toll like receptor 2): marker, IEP PMID:26497845
- APOC2 (apolipoprotein C2): marker, IEP PMID:1468157 | implicated, IAGP PMID:1782747; IAGP PMID:16153625; IAGP PMID:7590197; 2 more | implicated via orthology, IEA based on apoc2 (Dre)
- LDLRAP1 (low density lipoprotein receptor adaptor protein 1): implicated, IAGP PMID:15599766
- ACACA (acetyl-CoA carboxylase alpha): marker via orthology, IEA based on Acaca (Rno)
- MTOR (mechanistic target of rapamycin kinase): implicated via orthology, IEA based on Mtor (Rno)
- ACACB (acetyl-CoA carboxylase beta): marker via orthology, IEA based on Acacb (Rno)
- GNB3 (G protein subunit beta 3): implicated, IAGP PMID:17161225
- APOH (apolipoprotein H): marker, IEP PMID:6613192
- LDLR (low density lipoprotein receptor): marker, IEP PMID:20028367 | implicated via orthology, IEA based on Ldlr (Rno)
- APOC3 (apolipoprotein C3): implicated, IAGP PMID:2879788; IAGP PMID:7705829; IAGP PMID:15715433
- TXNIP (thioredoxin interacting protein): implicated, IAGP PMID:17381501
- APOA1 (apolipoprotein A1): marker via orthology, IEA based on Apoa1 (Rno) | implicated, IAGP PMID:16309370
- ITIH4 (inter-alpha-trypsin inhibitor heavy chain 4): implicated, IAGP PMID:14661079
- LTA (lymphotoxin alpha): implicated, IAGP PMID:7783649
- CPB2 (carboxypeptidase B2): marker, IEP PMID:16123492
- HNF4A (hepatocyte nuclear factor 4 alpha): implicated, IAGP PMID:16804065
- HNF1A (HNF1 homeobox A): implicated, IAGP PMID:12788852
- CSF1 (colony stimulating factor 1): marker via orthology, IEA based on Csf1 (Rno)
- ABCB1 (ATP binding cassette subfamily B member 1): implicated, IAGP PMID:26922556
- DGAT2 (diacylglycerol O-acyltransferase 2): marker via orthology, IEA based on Dgat2 (Rno)
- XBP1 (X-box binding protein 1): marker via orthology, IEA based on Xbp1 (Rno)
- CCL2 (C-C motif chemokine ligand 2): implicated, IDA PMID:19525846
- APOC1 (apolipoprotein C1): marker, IEP PMID:3757210
- SMARCD1 (SWI/SNF related BAF chromatin remodeling complex subunit D1): marker via orthology, IEA based on Smarcd1 (Rno)
- CYP51A1 (cytochrome P450 family 51 subfamily A member 1): marker via orthology, IEA based on Cyp51 (Rno)
- ABCG8 (ATP binding cassette subfamily G member 8): implicated, IAGP PMID:12671028; IAGP PMID:15816807
- GSR (glutathione-disulfide reductase): implicated via orthology, IEA based on Gsr (Rno)
- NDUFB6 (NADH:ubiquinone oxidoreductase subunit B6): marker via orthology, IEA based on Ndufb6 (Rno)
- AHSG (alpha 2-HS glycoprotein): marker, IEP PMID:19228823
- SERPINC1 (serpin family C member 1): marker via orthology, IEA based on Serpinc1 (Rno)
- LEPR (leptin receptor): implicated via orthology, IEA based on Lepr (Rno)
- SOD3 (superoxide dismutase 3): implicated, IAGP PMID:31396447
- ACOT1 (acyl-CoA thioesterase 1): implicated via orthology, IEA based on Acot1 (Rno)
- APOE (apolipoprotein E): implicated via orthology, IEA based on Apoe (Rno) | implicated, IAGP PMID:21357213; IAGP PMID:15713714; IAGP PMID:17217375
- RGN (regucalcin): implicated via orthology, IEA based on Rgn (Rno)
- HMBS (hydroxymethylbilane synthase): marker, IEP PMID:2809566
- HMGCR (3-hydroxy-3-methylglutaryl-CoA reductase): implicated via orthology, IEA based on Hmgcr (Rno) | implicated, IMP PMID:1611649
- CRP (C-reactive protein): marker via orthology, IEA based on Crp (Rno)

Shown not to apply (2):
- APOA1 : not implicated, IAGP PMID:7910586
- LTA : not implicated, IAGP PMID:9245742

Further genes annotated to more specific terms (22):
- ABCG5 (ATP binding cassette subfamily G member 5)
- ADD1 (adducin 1)
- ADRB2 (adrenoceptor beta 2)
- CETP (cholesteryl ester transfer protein)
- EPHX2 (epoxide hydrolase 2)
- GHR (growth hormone receptor)
- GK (glycerol kinase)
- GK3 (glycerol kinase 3)
- GPIHBP1 (glycosylphosphatidylinositol anchored high density lipoprotein binding protein 1)
- LMF1 (lipase maturation factor 1)
- PCSK9 (proprotein convertase subtilisin/kexin type 9)
- PHKA1 (phosphorylase kinase regulatory subunit alpha 1)
- PHKA2 (phosphorylase kinase regulatory subunit alpha 2)
- PHKB (phosphorylase kinase regulatory subunit beta)
- PHKG2 (phosphorylase kinase catalytic subunit gamma 2)
- PON2 (paraoxonase 2)
- PPP1R17 (protein phosphatase 1 regulatory subunit 17)
- SERPINE1 (serpin family E member 1)
- THBD (thrombomodulin)
- TNFRSF1B (TNF receptor superfamily member 1B)
- USF1 (upstream transcription factor 1)
- VWF (von Willebrand factor)

Identifier: DOID:1168
Synonyms: familial hyperlipoproteinemia; hyperlipemia; hyperlipemias; hyperlipidaemia; hyperlipidemia; lipemia
Parent terms: is a lipid metabolism disorder; is a Dyslipidemias
Child terms with annotated genes: glycogen storage disease IX (4); familial chylomicronemia syndrome (4); hyperlipoproteinemia type V (1); familial combined hyperlipidemia (16); Hypercholesterolemia (20); Hypertriglyceridemia (2); Hyperlipoproteinemias (24)
